Set: Fanconi Syndrome
Species: Homo sapiens
Database: Harmonizome dataset DisGeNET Gene-Disease Associations
Description: A renal tubular transport disease of the proximal renal tubes characterized by glucosuria, phosphaturia, generalized aminoaciduria and HCO3 wasting. (Human Disease Ontology, DOID_1062)
Link: https://www.disgenet.org/browser/0/1/0/C0015624
Set type: disease
Association: gene-disease associations curated from genetic association studies
Measurement: genetic association by data aggregation from genome-wide association and other genetic association studies

Genes (26):
GPX3 SLC2A2 BRIP1 ABCC4 FANCA CTNS VNN2 NBAS EHHADH OCRL CYP51A1 IGF2R RAPGEF5 XPR1 LRP2 NAGLU HSPA4 CLCN5 VNN1 NDUFAF6 ABCC2 SCN7A FANCI HNF4A BCS1L
SLC34A1
